Organism: Homo sapiens
Source: DisGeNET, all sources
Class: Finding

Score 0.1 to 0.3 (11):
- BCS1L (BCS1 ubiquinol-cytochrome c reductase complex chaperone)
- MPV17 (mitochondrial inner membrane protein MPV17)
- POLG (DNA polymerase gamma, catalytic subunit)
- TFAM (transcription factor A, mitochondrial)
- LRPPRC (leucine rich pentatricopeptide repeat containing)
- ACAD9 (acyl-CoA dehydrogenase family member 9)
- TRMU (tRNA mitochondrial 2-thiouridylase)
- NGLY1 (N-glycanase 1)
- MRPL44 (mitochondrial ribosomal protein L44)
- CARS2 (cysteinyl-tRNA synthetase 2, mitochondrial)
- DNAJC19 (DnaJ heat shock protein family (Hsp40) member C19)

Disease: Microvesicular hepatic steatosis
UMLS: C1850415
